# cellular metabolic compound salvage

Organism: Homo sapiens
Source: Harmonizome dataset GO Biological Process Annotations 2015
Set type: biological process

Any process which produces a useful metabolic compound from derivatives of it without de novo synthesis, as carried out by individual cells. (Gene Ontology, GO_0043094)

Genes (37):
ENOPH1 APIP UPP2 GMPR DCK ADI1 BHMT MRI1 UPP1 TK2 EIF2B4 MAPDA APRT AMPD1 UCK2 CDA PDXK UCK1 BHMT2 GOT1 ADA EIF2B2 AMPD2 HPRT1 TK1
ADK NAPRT TYMP MTAP GMPR2 ADA2 UCKL1 PRTFDC1 PNP EIF2B1 AMPD3 DGUOK

Link: http://amigo.geneontology.org/amigo/term/GO:0043094
